LY6G5B (Homo sapiens): relations recorded in MSigDB transcription factor motif sets

LY6G5B has its expression controlled by POU2F1; RXRB.